cholesterol ester storage disease
Xenopus tropicalis, Alliance of Genome Resources disease annotations

A lysosomal acid lipase deficiency characterized by onset in childhood or later of progressive accumulation of cholesteryl esters and triglycerides primarily in the liver and spleen.

Identifier: DOID:14502
Synonyms: cholesteryl ester storage disease; partial cholesterol ester hydrolase deficiency; partial LAL deficiency; partial LIPA deficiency; partial lysosomal acid lipase deficiency
Parent terms: is a lysosomal acid lipase deficiency
Evidence codes: IEA electronic annotation

Associated genes (2):
- lipa (lipase A, lysosomal acid, cholesterol esterase): implicated via orthology, IEA based on LIPA (Hsa)
- LOC116409676 (translocator protein-like): implicated via orthology, IEA based on Tspo (Rno)
